# BL2120 (MYST1)

Organism: Homo sapiens
Source: Harmonizome dataset NURSA Protein Complexes
Set type: protein complex
Association: protein-protein complex associations by identification of protein in complex recovered using IP-MS
Measurement: protein complex by immuno-precipitation followed by mass spectrometry

Genes (58):
SFPQ, RPS3, NUCLEOLIN, TRA2A, DDB1, CSTA, HSPA5, RBBP4, TUBA1C, FLNA, EEF1A1, HSP90AB1, PCMT1, FLNB, CLTC, G6PD, SF3A1, PARP1, TCOF1, NPM1, HSPA1L, HSPA8, NFYA, KDM1A, PSMB8,
BCLAF1, HSPB1, CALR, DSG1, TOP2A, RPL7, LMNA, AHNAK, UBA1, CALML5, TUBB, GTF2I, SHROOM3, EIF4A1, RPS4X, TNIP1, EEF1G, AMPD2, PARD6A, NOLC1, MTHFS, ACTB, HSPA1A, KARS1, DCD,
HNRNPK, TUBB4B, EEF1D, DDX39A, KAT8, HDAC1, HSP90AA1, CBR1
